Cell type: Basal cell, Epithelium
Species: Homo sapiens
Database: CellMarker 2.0
Cell Ontology: CL:0000646
Papers: Characterizing smoking-induced transcriptional heterogeneity in the human bronchial epithelium at single-cell resolution. Science advances 2019 (PMID 31844660) | S100A6 (Calcyclin) is a prostate basal cell marker absent in prostate cancer and its precursors. British journal of cancer 2004 (PMID 15280928) | Basal cells of the human adult airway surface epithelium retain transit-amplifying cell properties. Stem cells (Dayton, Ohio) 2006 (PMID 17008423) | ETS (E26 transformation-specific) up-regulation of the transcriptional co-activator TAZ promotes cell migration and metastasis in prostate cancer. The Journal of biological chemistry 2017 (PMID 28408625) | Improved detection of tumor suppressor events in single-cell RNA-Seq data. NPJ genomic medicine 2020 (PMID 33083012) | Direct Exposure to SARS-CoV-2 and Cigarette Smoke Increases Infection Severity and Alters the Stem Cell-Derived Airway Repair Response. Cell stem cell 2020 (PMID 33259798) | Dissecting the cellular specificity of smoking effects and reconstructing lineages in the human airway epithelium. Nature communications 2020 (PMID 32427931)
Tissue: Epithelium
Condition: normal

Marker genes (6):
- KRT14 (keratin 14): experiment (PMID 32427931)
- Cytokeratin-5: experiment (PMID 15280928)
- CD151 (CD151 molecule (Raph blood group)): experiment (PMID 17008423)
- KRT5 (keratin 5): experiment (PMID 31844660, 32427931, 33083012, 33259798)
- TP63 (tumor protein p63): experiment (PMID 32427931)
- TAFAZZIN (tafazzin, phospholipid-lysophospholipid transacylase): reported as TAZ; experiment (PMID 28408625)
